Organism: Candidozyma auris
Source: Gene Ontology annotations
Aspect: biological process
Evidence codes: IEA electronic annotation

Genes annotated directly (2):
- B9J08_005367: acts upstream of or within, IEA
- CJI97_005450: acts upstream of or within, IEA

Further genes annotated to more specific terms (60):
B9J08_000067, B9J08_000076, B9J08_000184, B9J08_000354, B9J08_000444, B9J08_000492, B9J08_000561, B9J08_000587, B9J08_000803, B9J08_000810, B9J08_000822, B9J08_000970, B9J08_001082, B9J08_001137, B9J08_001230, B9J08_001297, B9J08_001311, B9J08_001340, B9J08_001432, B9J08_001823, B9J08_001868, B9J08_002008, B9J08_002064, B9J08_002203, B9J08_002223,
B9J08_002308, B9J08_002403, B9J08_002608, B9J08_002611, B9J08_002676, B9J08_002876, B9J08_003034, B9J08_003220, B9J08_003245, B9J08_003299, B9J08_003471, B9J08_003478, B9J08_003854, B9J08_004078, B9J08_004138, B9J08_004241, B9J08_004339, B9J08_004499, B9J08_004902, B9J08_004935, B9J08_004970, B9J08_005002, B9J08_005030, B9J08_005130, B9J08_005213,
CJI97_000589, CJI97_001579, CJI97_002199, CJI97_002549, CJI97_002729, CJI97_003374, CJI97_003552, CJI97_004201, CJI97_004306, CJI97_005214

GO term: cytoskeleton organization
A process that is carried out at the cellular level which results in the assembly, arrangement of constituent parts, or disassembly of cytoskeletal structures.
Identifier: GO:0007010
Synonyms: cytoskeleton organisation
Parent terms: is a organelle organization
Child terms with annotated genes: microtubule cytoskeleton organization (20); actin cytoskeleton organization (41); cortical cytoskeleton organization (16); establishment or maintenance of cytoskeleton polarity (5)
